Organism: Homo sapiens
Source: Enrichr library Enrichr Users Contributed Lists 2020
Set type: gene lists contributed by users
Resource: https://maayanlab.cloud/Enrichr

Genes (95):
ADAMTS8, ARHGAP31, ARHGEF4, ASIC2, BANF1, BDKRB2, BEX4, BMPER, BOD1, BOD1L2, CALU, CDCP1, CDS1, CEMIP, CHRNB2, CHST2, COL20A1, CXCR4, DCLK1, DISC1, DISP2, EDN2, EFNB2, FA2H, FAM110B,
FAM110C, FST, FSTL4, GREM2, GSE1, HAS3, HS3ST3B1, ICA1, IGFBPL1, IL17RD, IL34, ITGB4, JAG1, KCNJ6, KCNQ5, KIAA1614, KLF2, MET, MSRB3, NID2, OLR1, OSBP2, PCDHA11, PDCD6, PDE8B,
PDIA4, PDK4, PLD5, PLEKHG1, PLSCR4, PPP4R4, PRSS16, PSD4, PTPMT1, PTPN14, PTPRO, RAB39A, RASSF10, RBFOX3, RFTN1, RGS9BP, RHOB, SAMD5, SDK1, SLC17A7, SLC19A1, SLC1A1, SLC2A14, SLC2A3, SLC36A1,
SLC45A4, SLC6A17, SMOC1, SOX2, SPNS2, SRPRA, SUSD2, SYT1, TAPT1, TC2N, TMEM150C, TMEM158, TMEM198, TMTC2, TNC, TRPC6, UNC5D, WSB1, XYLT1, ZFHX2

Gene set: merm1 sirna il1b stim
